MLS000766263 CTD 00004623
Homo sapiens, Enrichr library DSigDB

Set type: genes related to a drug: targets, kinase assay hits, perturbation signatures and literature links
Resource: http://tanlab.ucdenver.edu/DSigDB/DSigDBv1.0/

Genes (26):
TDP1 HNRNPK PRKCD EIF2AK3 JAK2 NFE2L2 IDH1 SAE1 UBA2 NCOA1 HCRTR1 IL1B PARP1 SMAD3 NR2E3 CASP3 CFTR NR5A1 CEBPA NCOA3 S1PR4 UBE2I KLF5 MITF NOD1
NR5A2
